Organism: Caenorhabditis elegans
Source: Gene Ontology annotations
Aspect: cellular component
Evidence codes: IBA biological aspect of ancestor; IEA electronic annotation

Genes annotated directly (4):
- C47G2.3: part of, IEA; IBA
- F52C9.3 (uncharacterized protein): part of, IBA
- R04F11.5: part of, IEA; IBA
- tin-10: part of, IBA

GO term: TIM22 mitochondrial import inner membrane insertion complex
A multi-subunit complex embedded in the mitochondrial inner membrane that mediates the inner membrane insertion of multi-transmembrane spanning proteins that contain internal targeting elements. In yeast cells, TIM22 is a 300-kDa complex, consisting of four membrane integral subunits, Tim22, Tim54, Tim18 and Sdh3, and a peripheral chaperone complex consisting of the small TIM proteins, Tim9-Tim10-Tim12.
Identifier: GO:0042721
Synonyms: mitochondrial inner membrane protein insertion complex; Tim22 complex
Parent terms: is a inner mitochondrial membrane protein complex
